Disease: Smith-McCort dysplasia 1
Species: Danio rerio
Database: Alliance of Genome Resources disease annotations
Description: A Smith-McCort dysplasia that is characterized by short limbs and a short trunk with a barrel-shaped chest and has material basis in homozygous or compound heterozygous mutation in the DYM gene (607461) on chromosome 18q21.
Identifier: DOID:0081270
Synonyms: SMC1
Parent terms: is a Smith-McCort dysplasia
Evidence codes: IEA electronic annotation

Associated genes (1):
- dym (dymeclin): implicated via orthology, IEA based on DYM (Hsa)
